cilium-dependent cell motility (GO:0060285)
Homo sapiens, miEAA, GO Annotations indirect mature

microRNAs (161):
hsa-miR-1199-3p, hsa-miR-1208, hsa-miR-1238-5p, hsa-miR-124-3p, hsa-miR-1251-5p, hsa-miR-1264, hsa-miR-1273h-5p, hsa-miR-1277-5p, hsa-miR-128-3p, hsa-miR-133a-3p, hsa-miR-133b, hsa-miR-148b-3p, hsa-miR-149-3p, hsa-miR-17-3p, hsa-miR-17-5p, hsa-miR-181b-2-3p, hsa-miR-181b-3p, hsa-miR-1908-3p, hsa-miR-190a-3p, hsa-miR-1910-3p, hsa-miR-1910-5p, hsa-miR-1911-3p, hsa-miR-1972, hsa-miR-19a-5p, hsa-miR-19b-1-5p,
hsa-miR-19b-2-5p, hsa-miR-203a-3p, hsa-miR-2052, hsa-miR-216b-5p, hsa-miR-221-5p, hsa-miR-222-5p, hsa-miR-2278, hsa-miR-30b-3p, hsa-miR-30c-1-3p, hsa-miR-30c-2-3p, hsa-miR-3122, hsa-miR-3155a, hsa-miR-3155b, hsa-miR-3163, hsa-miR-3169, hsa-miR-3177-5p, hsa-miR-3183, hsa-miR-335-3p, hsa-miR-335-5p, hsa-miR-342-3p, hsa-miR-3613-3p, hsa-miR-3646, hsa-miR-3662, hsa-miR-3667-3p, hsa-miR-3668,
hsa-miR-3675-3p, hsa-miR-3680-3p, hsa-miR-3689a-3p, hsa-miR-3689b-3p, hsa-miR-3689c, hsa-miR-371a-5p, hsa-miR-371b-5p, hsa-miR-372-5p, hsa-miR-373-5p, hsa-miR-3913-5p, hsa-miR-3922-5p, hsa-miR-3960, hsa-miR-3977, hsa-miR-421, hsa-miR-4279, hsa-miR-4328, hsa-miR-4420, hsa-miR-4428, hsa-miR-4433b-3p, hsa-miR-4467, hsa-miR-4481, hsa-miR-4493, hsa-miR-450a-1-3p, hsa-miR-450b-5p, hsa-miR-4514,
hsa-miR-452-5p, hsa-miR-4640-3p, hsa-miR-4643, hsa-miR-4645-5p, hsa-miR-4650-5p, hsa-miR-4658, hsa-miR-4668-5p, hsa-miR-4673, hsa-miR-4676-3p, hsa-miR-4692, hsa-miR-4698, hsa-miR-4709-5p, hsa-miR-4723-3p, hsa-miR-4728-5p, hsa-miR-4732-5p, hsa-miR-4733-3p, hsa-miR-4740-5p, hsa-miR-4742-3p, hsa-miR-4745-5p, hsa-miR-4753-5p, hsa-miR-4755-3p, hsa-miR-4758-5p, hsa-miR-4767, hsa-miR-484, hsa-miR-493-5p,
hsa-miR-499a-3p, hsa-miR-499b-3p, hsa-miR-500a-5p, hsa-miR-5011-5p, hsa-miR-503-5p, hsa-miR-507, hsa-miR-510-3p, hsa-miR-513c-5p, hsa-miR-514b-5p, hsa-miR-515-5p, hsa-miR-517-5p, hsa-miR-519e-5p, hsa-miR-520f-5p, hsa-miR-544a, hsa-miR-548c-3p, hsa-miR-557, hsa-miR-5580-3p, hsa-miR-5587-5p, hsa-miR-6071, hsa-miR-6089, hsa-miR-610, hsa-miR-615-3p, hsa-miR-616-5p, hsa-miR-6511a-5p, hsa-miR-6513-5p,
hsa-miR-665, hsa-miR-6734-3p, hsa-miR-6738-3p, hsa-miR-6740-5p, hsa-miR-6758-5p, hsa-miR-6769b-3p, hsa-miR-6779-5p, hsa-miR-6780a-3p, hsa-miR-6780a-5p, hsa-miR-6785-5p, hsa-miR-6788-5p, hsa-miR-6790-5p, hsa-miR-6798-3p, hsa-miR-6799-5p, hsa-miR-6828-3p, hsa-miR-6832-5p, hsa-miR-6856-5p, hsa-miR-6857-3p, hsa-miR-6868-3p, hsa-miR-6881-3p, hsa-miR-6883-5p, hsa-miR-7-5p, hsa-miR-7106-5p, hsa-miR-7110-3p, hsa-miR-7111-3p,
hsa-miR-758-3p, hsa-miR-7852-3p, hsa-miR-8064, hsa-miR-8072, hsa-miR-8073, hsa-miR-8081, hsa-miR-8485, hsa-miR-887-5p, hsa-miR-892c-3p, hsa-miR-892c-5p, hsa-miR-942-5p
